Regulator: ZBTB7A (zinc finger and BTB domain containing 7A)
Species: Homo sapiens
Database: RegNetwork

Targets (262):
ABCB10, ACBD4, ACHE, ACTB, ACTG1, ACTR3C, ADAMTSL4, ADAMTSL5, ADD1, AGAP3, AIF1L, AKR1C1, AKR1C3, AMN, ANK1, ANP32B, AP1G2, ARHGAP45, ARID3A, ARPC4, ARVCF, ASGR2, ASPSCR1, ATP5F1D, BBC3,
BCR, BHLHE40, BPIFB2, BRD2, C3, C6orf47, CA5A, CACNA2D4, CASKIN2, CBFA2T3, CBS, CCDC116, CCL14, CD63, CD7, CDC42EP2, CDKN2A, CEBPB, CERCAM, CHPF, CIB2, CIZ1, CLCN6, CLIC1, CLTCL1,
COL9A3, COMT, COX20, CRKL, CSNK2B, CTCFL, CUTA, CUX1, DBNDD1, DCAF6, DDAH2, DGCR6L, DHRS2, DLK1, DNM1, DPEP1, DSCR4, DSCR8, DVL1, EBI3, ECD, ECE1, EML2, EML4, ESYT2,
ETFB, FAAP20, FABP3, FAM20B, FAM78A, FASTK, FGFR3, FIBCD1, FKBP2, FLNC, FOS, FSCN1, GAMT, GATA2, GP1BB, GPR3, GPX2, GSE1, HEBP2, HEPACAM, HES4, HIRA, HMGA1, HSPA1B, HSPA1L,
HYAL1, IER2, IGF2BP1, IGSF1, IL13RA2, ISM2, ISYNA1, JUNB, JUND, KAT2B, KISS1R, KLF16, KLHL22, KMT2C, KREMEN2, LBH, LINC01089, LOC344967, LOC728743, LRPPRC, LRRC61, LRRC74BNL, LTBP4, LYL1, LZTR1,
MAFG, MAP7D1, MAPK1, MARK4, MBNL3, MDK, MED15, MEPCE, MIDN, MKNK2, MRPL14, MRPL40, MSH5, MST1, MST1P2, MTHFR, MYC, MYEOV, N4BP2, NBPF1, NEAT1, NFIC, NOTUM, NOXA1, NR5A1,
NR6A1, NRARP, NUDT1, NYAP1, OSBPL9, P2RX6, PBX2, PDE4A, PDLIM7, PELP1, PFKP, PHF13, PHF19, PI4KA, PKM, PLCB3, PLCD3, PLEC, PLEKHG2, PLEKHH3, PLEKHM2, PLPPR3, POLR2J3, PPIL2, PPP1R14B,
PPP1R18, PPP1R35, PRAME, PRAME-AS, PRDM15, PRMT1, PRR3, PTGIR, PYM1, QKI, R3HDM4, RAC3, RANBP1, RASGRP2, RCOR2, REX1BD, RHOC, ROCK1P1, RPL13A, RPS8, RREB1, RRM2, RTN4, RTN4R, SDF2L1,
SEPTIN5, SERTAD1, SH2B3, SLC12A4, SLC13A5, SLC16A3, SLC25A1, SLC27A4, SLC29A2, SLC2A3, SLC2A5, SLC35B2, SLC38A10, SLC4A2, SNAP29, SNORD55, SOCS1, SPON2, SRF, SRPK2, SSBP3, ST6GALNAC6, STMN1, TADA3, TANGO2,
TFR2, TGFB1, THAP7, THAP7-AS1, TMEM198, TMEM263, TMEM63B, TMUB1, TNNI3, TNRC18, TOP3B, TOR4A, TPTEP1, TRAF4, TRIM50, TRMT2A, TSPOAP1, TUBB2A, TXNRD2, UBAC1, UBE2E3, VARS1, VASP, VEGFA, VWA7,
YDJC, YPEL1, ZBTB37, ZBTB7A, ZBTB7B, ZDHHC8, ZFP36, ZFTA, ZMIZ1-AS1, ZNF280B, ZNF767P, ZYX
